# pharyngeal arch artery stenosis

Organism: Mus musculus
Source: Mouse Genome Informatics, Mammalian Phenotype annotations of single-gene genotypes

diffuse constriction or narrowing of the vessels formed within the six (five in mammals) pairs of branchial arches in embryogenesis; in the adult, some of these vessels give rise to the great vessels

Genes whose perturbation gives this phenotype (1):
- Krit1 (KRIT1, ankyrin repeat containing): Krit1<tm1Dmar>/Krit1<tm1Dmar> PMID:14993192

Identifier: MP:0012495
Synonyms: aortic arches stenosis; branchial arch artery stenosis; PAA stenosis
Parent terms: is a abnormal pharyngeal arch artery morphology; is a artery stenosis
